Lung V2 (HLCA)-ann Level 5-SMG Serous (Nasal)
Homo sapiens, Enrichr library Azimuth 2023

Set type: marker genes of a cell type
Resource: https://azimuth.hubmapconsortium.org/

Genes (9):
- AZGP1 (alpha-2-glycoprotein 1, zinc-binding)
- C6orf58 (chromosome 6 open reading frame 58)
- LTF (lactotransferrin)
- LYZ (lysozyme)
- MUC7 (mucin 7, secreted)
- PIGR (polymeric immunoglobulin receptor)
- PRB3 (proline rich protein BstNI subfamily 3)
- PRR4 (proline rich 4)
- RP11-1143G9.4
